Gene list: DAPK2
Organism: Homo sapiens
Source: Harmonizome dataset PhosphoSitePlus Substrates of Kinases
Set type: kinase
Association: substrate-kinase associations from low-throughput or high-throughput phosphoproteomics data
Measurement: association by data aggregation
death-associated protein kinase 2. This gene encodes a protein that belongs to the serine/threonine protein kinase family. This protein contains a N-terminal protein kinase domain followed by a conserved calmodulin-binding domain with significant similarity to that of death-associated protein kinase 1 (DAPK1), a positive regulator of programmed cell death. Overexpression of this gene was shown to induce cell apoptosis. It uses multiple polyadenylation sites. [provided by RefSeq, Jul 2008] (NCBI Entrez Gene Database, 23604)
Link: http://www.ncbi.nlm.nih.gov/gene/23604

Genes (1):
DAPK2
